# Disease of capillaries

Organism: Homo sapiens
Source: Enrichr library DisGeNET
Set type: genes associated with a disease
Resource: https://www.disgenet.org

Genes (28):
- CFH (complement factor H)
- DECR1 (2,4-dienoyl-CoA reductase 1)
- PON1 (paraoxonase 1)
- TTR (transthyretin)
- INS (insulin)
- SMPD1 (sphingomyelin phosphodiesterase 1)
- VWF (von Willebrand factor)
- SELP (selectin P)
- AGT (angiotensinogen)
- ADAMTS13 (ADAM metallopeptidase with thrombospondin type 1 motif 13)
- ACE (angiotensin I converting enzyme)
- EDN1 (endothelin 1)
- WDTC1 (WD and tetratricopeptide repeats 1)
- CD40LG (CD40 ligand)
- PEMT (phosphatidylethanolamine N-methyltransferase)
- CETP (cholesteryl ester transfer protein)
- EPHB4 (EPH receptor B4)
- DGKE (diacylglycerol kinase epsilon)
- APOB (apolipoprotein B)
- HMOX1 (heme oxygenase 1)
- COL4A1 (collagen type IV alpha 1 chain)
- SELE (selectin E)
- MTHFR (methylenetetrahydrofolate reductase)
- CRP (C-reactive protein)
- SLC9C1 (solute carrier family 9 member C1)
- PLG (plasminogen)
- CYBA (cytochrome b-245 alpha chain)
- APOE (apolipoprotein E)
